Organism: Homo sapiens
Source: Gene Ontology annotations
Aspect: molecular function
Evidence codes: IDA direct assay; IEA electronic annotation

Genes annotated directly (3):
- FAHD1: enables, IDA PMID:38287013; IEA
- FAHD2A (fumarylacetoacetate hydrolase domain containing 2A): enables, IDA PMID:38287013; IEA
- FAHD2B (fumarylacetoacetate hydrolase domain containing 2B): enables, IDA PMID:38287013; IEA

GO term: oxaloacetate tautomerase activity
Catalysis of the reaction: oxaloacetate = enol-oxaloacetate.
Identifier: GO:0050163
Parent terms: is a intramolecular oxidoreductase activity, interconverting keto- and enol-groups
